GO term: hydrolase activity, acting on glycosyl bonds
Species: Arabidopsis thaliana
Database: Gene Ontology annotations
Description: Catalysis of the hydrolysis of any glycosyl bond.
Identifier: GO:0016798
Synonyms: glycosidase activity
Parent terms: is a hydrolase activity
Child terms with annotated genes: hydrolase activity, hydrolyzing O-glycosyl compounds (395); hydrolase activity, hydrolyzing N-glycosyl compounds (124)
Aspect: molecular function
Further genes annotated only to more specific terms: 504
Evidence codes: IDA direct assay; IEA electronic annotation

Genes annotated directly: enables, IEA (15):
- AT1G10050 (glycosyl hydrolase family 10 protein / carbohydrate-binding domain-containing protein)
- GUS2 (glucuronidase 2)
- RXF12 (glycosyl hydrolase family 10 protein / carbohydrate-binding domain-containing protein)
- BGLU36 (beta glucosidase 36)
- BGLU43 (beta glucosidase 43)
- AT4G33840 (Glycosyl hydrolase family 10 protein)
- GUS3 (glucuronidase 3)
- GUS1 (glucuronidase 1)
- AT4G12740 (HhH-GPD base excision DNA repair family protein)
- AT1G50510 (indigoidine synthase A family protein)
- AT4G08160 (glycosyl hydrolase family 10 protein / carbohydrate-binding domain-containing protein)
- BGLU44 (B-S glucosidase 44)
- AT4G33830 (Glycosyl hydrolase family 10 protein)
- AT5G09700 (Glycosyl hydrolase family protein)
- AT4G33860 (Glycosyl hydrolase family 10 protein)

Shown not to apply (1):
- SFR2 (Glycosyl hydrolase superfamily protein)
